Pulmonary bleb
Homo sapiens, Human Phenotype Ontology gene annotations

A bleb is a small gas-containing space within the visceral pleura or in the subpleural lung, not larger than 1 cm in diameter. CT findings show a bleb as a thin-walled cystic air space contiguous with the pleura.

Identifier: HP:0032447
Parent terms: is a Emphysema

Genes with this phenotype in their diseases (3):
- NSD1 (nuclear receptor binding SET domain protein 1): Sotos syndrome (ORPHA:821, very rare)
- COL3A1 (collagen type III alpha 1 chain): autosomal dominant Ehlers-Danlos syndrome, vascular type (OMIM:130050, 2/9); Vascular Ehlers-Danlos syndrome (ORPHA:286, occasional)
- APC2 (APC regulator of Wnt signaling pathway 2): Sotos syndrome (ORPHA:821, very rare)
